# organelle fusion

Organism: Xenopus tropicalis
Source: Gene Ontology annotations
Aspect: biological process
Evidence codes: IBA biological aspect of ancestor

The creation of a single organelle from two or more organelles.

Genes annotated directly (2):
- vps11 (VPS11, CORVET/HOPS core subunit): involved in, IBA
- vps18 (VPS18, CORVET/HOPS core subunit): involved in, IBA

Further genes annotated to more specific terms (68):
vamp2, miga1, tsnare1, vamp1, stx16, cidec, vamp7, stx2, stx3, vamp3, pikfyve, cidea, vcpip1, rab38, gdap1, syt11, prrt2, uso1, chrna2, stx12, stx5, vti1b, yipf4, gosr1, bet1,
snap25, LOC100496796, syt4, ldah, stx4, atp13a2, gosr2, pld6, sec22b, mcl1, stx1a, vti1a, LOC108644519, cideb, bax, LOC100491227, mfn2, vps41, vamp8, rab32, mfn1, stx7, syt7, vps39, LOC101730485,
tgfbrap1, rab34, XB5759208, usp30, snap23, LOC101732742, opa1, vps8, snap29, rcc1l, uvrag, vps16, rubcnl, rab7a, znf385b, yipf7, miga2, stx1b

Identifier: GO:0048284
Parent terms: is a organelle organization
Child terms with annotated genes: karyogamy (1); mitochondrial fusion (14); organelle membrane fusion (48); vacuole fusion (2); lipid droplet fusion (4)
